dynactin complex (GO:0005869)
Caenorhabditis elegans, WormEnrichr library GO Cellular Component AutoRIF Predicted zscore

Set type: genes predicted for the term from their co-expression with genes already linked to it

Genes (200):
act-2, ani-1, apr-1, ari-1.4, asd-1, athp-1, atx-3, B0205.1, B0205.9, bath-15, brf-1, C01G5.5, C08F8.3, C13G5.2, C17E7.9, C32D5.10, C41D11.3, C49F5.6, C50B6.3, C50F2.2, ccep-97, ccr-4, cdc-25.1, cdc-5L, cdk-1,
cdl-1, ced-2, ced-4, ced-9, cfp-1, citk-2, cmt-1, crml-1, csb-1, ctf-4, cyk-4, D1007.8, daf-18, dcap-2, dnj-5, dnsn-1, drp-1, drsh-1, dsb-2, dscc-1, dsh-2, dut-1, efl-1, emb-5, ergo-1,
eri-1, F10E9.3, F12F6.1, F14D7.2, F23D12.2, F26A1.1, F33E11.3, F40F8.11, F41G3.6, F46B6.5, F48A11.4, F59E12.1, fbxa-170, fbxa-206, fsn-1, fzy-1, gfl-1, gld-3, glp-1, gon-4, gsox-1, hat-1, hcf-1, hcp-1, hcp-6,
hel-1, him-1, hmp-2, hop-1, hrpf-2, hsr-9, icp-1, idi-1, ifet-1, imb-2, ints-7, isw-1, jhdm-1, jmjd-2, K09E3.7, kle-2, lag-1, lem-4, lex-1, lin-35, lin-54, maco-1, mbtr-1, mcd-1, mcm-10,
mcm-2, mcm-3, mcm-4, mcm-7, mdt-28, mdt-8, meg-1, meg-2, meg-3, meg-4, mei-1, mes-4, mex-1, mex-5, mip-2, mre-11, mrg-1, nasp-2, nemp-1, npp-10, npp-19, npp-5, npp-8, orc-1, orc-3,
orc-4, panl-3, patr-1, pcn-1, phf-30, pid-3, pig-1, plk-1, pole-1, pos-1, pri-1, psf-3, R09A8.2, rad-51, ran-1, rcor-1, rfc-3, rif-1.1, rnr-1, rpb-3, scc-1, sgo-1, sin-3, skp-1, sld-2,
slx-1, smc-3, smc-4, snpc-1.2, snpc-4, spn-4, sumv-1, sun-1, sup-17, sur-2, sut-6, swsn-2.2, swsn-7, T07F8.4, T12G3.6, T19H12.2, T20F5.6, T22D1.5, T24D1.2, tag-266, tba-1, tbp-1, tcab-1, tdp-1, tim-1,
tlk-1, top-2, trcs-2, tres-1, tsp-12, ubr-5, ulp-1, ulp-2, unc-40, unc-59, unc-71, usip-1, W06B4.1, wapl-1, wdr-5.3, wee-1.3, xpo-1, Y106G6H.6, Y119C1A.1, Y24F12A.1, Y48G1C.8, Y52E8A.2, Y77E11A.7, zen-4, ztf-8
